# abnormal memory T cell morphology

Organism: Mus musculus
Source: Mouse Genome Informatics, Mammalian Phenotype annotations of single-gene genotypes

any structural anomaly of distinctly differentiated long-lived T cells that have the phenotype CD45RO-positive and CD127-positive

Genes whose perturbation gives this phenotype (3):
- Hnrnpll (heterogeneous nuclear ribonucleoprotein L-like): Hnrnpll<thdr>/Hnrnpll<thdr> PMID:19100700
- Serpina3g (serine (or cysteine) peptidase inhibitor, clade A, member 3G): Serpina3g<tm1.1Arp>/Serpina3g<tm1.1Arp> PMID:22745374
- Themis (thymocyte selection associated): Themis<tm1Gasc>/Themis<tm1Gasc> PMID:19597499

Further genes annotated to more specific terms (158):
Agk, Apbb1ip, Arhgef1, Arpc1b, Atm, Bach2, Bahd1, Batf3, Bcl2l1, Bcl3, Bcl6b, Bud13, Card11, Casp8, Ccl21a, Cd22, Cd38, Cd3e, Cd44, Cd8b1, Cdkn1a, Cimap2, Clpp, Cog6, Coro1a,
Cpm, Ctla4, Ctsl, Cxcr2, Dcaf15, Dcaf5, Dck, Dclre1c, Def6, Diaph1, Dicer1, Dnajc3, Dock2, Dock8, Dph6, Duoxa2, Dusp5, E2f2, Ebf1, Elmo1, Eomes, Ets1, Fas, Fbxo7, Fgl1,
Gk5, Gmds, Grap2, Grk6, Hbs1l, Ighg2c, Ikbkb, Ikzf1, Il15, Il15ra, Il20rb, Il27, Il2ra, Il2rb, Il7r, Inpp5d, Irf2, Irf5, Itgb2, Itk, Jak3, Klhl6, Klk10, Krt1, Lair1,
Lat, Lat2, Lepr, Lig4, Lmbr1l, Man2a1, Myc, Myd88, Ncf2, Nckap1l, Ncr1, Nek8, Nfil3, Nfkb1, Nfkb2, Nfkbia, Nfkbib, Nlrp1a, Nub1, Nudcd3, Nup210, Nxn, Pank2, Parp1, Pax5,
Pepd, Pi4ka, Pik3r1, Plcg2, Pnp, Ppp3cb, Prkch, Prkdc, Psmb11, Ptpn22, Ptpn6, Ptprc, Rac2, Rag1, Rasgrp1, Rassf5, Rel, Rigi, Rorc, Rras2, Samd3, Siglecg, Slc1a5, Snrnp40, Spred1,
Stat1, Stat2, Stk17b, Stk4, Syk, Tap1, Tap2, Tbx21, Tcf12, Tespa1, Tg, Tlr7, Tmem127, Tmprss6, Tnf, Tnfrsf1a, Tnfrsf9, Tnfsf12, Tnfsf13, Tnfsf13b, Tnk2, Tpp2, Traf3ip3, Trp53bp1, Ube3c,
Unc93b1, Vav1, Xrcc5, Zap70, Zbtb1, Zc3h12a, Zc3h12c, Zfp335

Identifier: MP:0010833
Synonyms: abnormal memory T lymphocyte morphology; abnormal memory T-cell morphology; abnormal memory T-lymphocyte morphology
Parent terms: is a abnormal T cell morphology
Child terms with annotated genes: abnormal memory T cell number (160); abnormal CD4-positive, alpha-beta memory T cell morphology (55); abnormal CD8-positive, alpha-beta memory T cell morphology (103)
